Synthesis of DNA
Homo sapiens, Harmonizome dataset Reactome Pathways 2014

Link: http://www.reactome.org/PathwayBrowser/#/R-HSA-69239
Set type: pathway

Genes (97):
PSMB8, ORC1, PSMB9, RPS27A, PSMC4, PSMD11, POLE2, PSMA7, PSMD5, PSME4, PSMA1, RPA2, RFC4, PSMA4, PSMD3, PSMB7, PRIM2, PSMB1, PSMB4, PSMB5, MCM8, RFC5, PSMB10, PSMA3, PSME3,
PSMC5, PSMA6, CDKN1B, GINS4, POLA2, ORC4, PSMD14, UBB, MCM5, POLE, RPA3, MCM6, PSMD10, PRIM1, LIG1, CDC45, MCM4, PSMD13, ORC6, CDKN1A, PSME2, PSMD4, POLD3, PSMB3, PSME1,
RPA1, PSMC6, FZR1, CDT1, MCM3, PSMD12, RFC2, PSMB2, GINS2, PSMB11, RFC1, CDK2, APEX1, POLD2, CCNA2, UBA52, POLD4, RFC3, FEN1, MCM2, CDC6, PSMF1, PSMA5, CCNA1, UBC,
PSMD1, POLD1, ORC3, RB1, PSMA8, PSMC2, PSMD9, MCM7, POLA1, GINS1, PCNA, ORC5, PSMA2, ORC2, PSMD8, DNA2, PSMD2, PSMC1, PSMD6, PSMD7, PSMB6, PSMC3
